Compound: DIAZOXIDE
Species: Homo sapiens
Database: DGIdb

Targets (13):
- CYP1A2 (cytochrome P450 family 1 subfamily A member 2): DTC
- KCNJ11 (potassium inwardly rectifying channel subfamily J member 11): potentiator; ChEMBL, PharmGKB
- SNAP25 (synaptosome associated protein 25): NCI
- CYP7B1 (cytochrome P450 family 7 subfamily B member 1): NCI
- SLC12A3 (solute carrier family 12 member 3): TEND, TdgClinicalTrial
- CYP2D6 (cytochrome P450 family 2 subfamily D member 6 (gene/pseudogene)): DTC
- CALCA (calcitonin related polypeptide alpha): TTD
- EHMT2 (euchromatic histone lysine methyltransferase 2): DTC
- LPL (lipoprotein lipase): NCI
- KCNJ8 (potassium inwardly rectifying channel subfamily J member 8): potentiator; ChEMBL
- NT5E (5'-nucleotidase ecto): NCI
- NOS2 (nitric oxide synthase 2): NCI
- CCK (cholecystokinin): NCI
